# SG_intG iModulon

Organism: Escherichia coli K-12 MG1655
Source: iModulonDB, dataset precise815
Method: independent component analysis of an RNA expression compendium
Expression variance explained: 0.06%

Member genes:
- intG (b1936): putative defective phage integrase [Replication, recombination and repair]

Category: Unknown
